# left/right axis specification

Organism: Mus musculus
Source: Gene Ontology annotations
Aspect: biological process
Evidence codes: IEA electronic annotation; IGI genetic interaction; IMP mutant phenotype; ISS sequence or structural similarity

The establishment, maintenance and elaboration of the left/right axis. The left/right axis is defined by a line that runs orthogonal to both the anterior/posterior and dorsal/ventral axes. Each side is defined from the viewpoint of the organism rather of the observer (as per anatomical axes).

Genes annotated directly (14):
- Arl13b (ADP-ribosylation factor-like 13B): acts upstream of or within, IMP (occurs in heart) PMID:22554696; IMP (occurs in lung) PMID:22554696; IMP (occurs in stomach) PMID:22554696
- Smo (smoothened, frizzled class receptor): acts upstream of or within, IMP (occurs in embryo) PMID:9636176
- Mns1 (meiosis-specific nuclear structural protein 1): acts upstream of or within, IMP PMID:22396656
- Cited2 (Cbp/p300-interacting transactivator, with Glu/Asp-rich carboxy-terminal domain, 2): involved in, IMP PMID:15475956
- Setdb2 (SET domain, bifurcated 2): involved in, ISS
- Notch2 (notch 2): involved in, IGI with Notch1 PMID:12730124; IEA
- Epb41l5 (erythrocyte membrane protein band 4.1 like 5): acts upstream of or within, IMP (occurs in embryo) PMID:20678497
- Ift25 (intraflagellar transport 25): acts upstream of or within, IMP (occurs in heart) PMID:22595669; IMP (occurs in lung) PMID:22595669; IMP (occurs in stomach) PMID:22595669
- Pitx2 (paired-like homeodomain transcription factor 2): involved in, IMP PMID:15475956
- Notch1 (notch 1): involved in, IGI with Notch2 PMID:12730124; IEA
- Pkd1l1 (polycystic kidney disease 1 like 1): involved in, IMP PMID:21307093
- Dll1 (delta like canonical Notch ligand 1): involved in, IMP PMID:12730124
- Ift172 (intraflagellar transport 172): acts upstream of or within, IMP (occurs in heart) PMID:18930042; IMP (occurs in node) PMID:22554696
- Zic3 (zinc finger protein of the cerebellum 3): involved in, IMP PMID:17127413

Identifier: GO:0070986
Synonyms: left-right axis specification
Parent terms: is a axis specification; part of left/right pattern formation
